TOX2 (Homo sapiens): relations recorded in MSigDB transcription factor motif sets

TOX2 has its expression controlled by EGR1; EGR2; EGR3; LEF1; MAFG; MAX; MYB; MYC; NFE2L1; RXRB; SP1; TCF3; ZEB1.